Organism: Homo sapiens
Source: Enrichr library Orphanet Augmented 2021
Set type: genes associated with a disease
Resource: http://www.orphadata.org/

Genes (101):
CEBPD SLC43A2 IL10RB IL17RA RAB43 TPP1 TOM1 TYMP RNPEPL1 RXRA RETREG2 RPL7AP64 METRNL VSIR C5AR1 FURIN PLEKHM1 GRN SLC15A3 STX4 SLC31A2 SECTM1 ANXA11 FOSL2 POLD4
ARSA NINJ1 CIMAP1B TBC1D2 MAN2B2 SUSD6 NUMB LASP1 TOLLIP ZBTB7B NFAM1 TFEB ATOSB CXCL16 SLC12A9 MGAT1 MVP TNFAIP2 TCIRG1 TGOLN2 CTSA WWP2 MAP3K11 NATD1 CD14
AP5B1 WBP1L CD68 CD300C TNFRSF1A RARA PLEKHO2 ARHGAP1 SLC67A1 GNAI2 SLC49A3 TAPBP TADA2B TMUB2 RAB4B MOB3C EFHD2 MOB3A TPRG1L ZBTB7A ANPEP CYB561D1 ZFP36 CD300LB TNIP1
BRI3 CTSB ABTB1 ARHGAP27 ZMYND15 PTAFR HGSNAT SMPD1 OSCAR MXD1 TMEM127 ARAP1 ZYX IL1RN MARCHF2 LRP10 BCL3 CTSD PSAP RIN3 ATP6V0D1 TRIM8 CTDSP1 CEBPB NAGK
IRF9

Gene list: Clear cell renal carcinoma ORPHA:319276
